GO term: protein deacetylation
Species: Xenopus laevis
Database: Gene Ontology annotations
Description: The removal of an acetyl group from a protein amino acid. An acetyl group is CH3CO-, derived from acetic [ethanoic] acid.
Identifier: GO:0006476
Synonyms: protein amino acid deacetylation
Parent terms: is a protein deacylation
Aspect: biological process
Evidence codes: ISS sequence or structural similarity

Shown not to apply (2):
- sirt5.S (sirtuin 5 S homeolog): acts upstream of or within, ISS
- sirt5.L (sirtuin 5 L homeolog): acts upstream of or within, ISS
